Organism: Rattus norvegicus
Source: Gene Ontology annotations
Aspect: cellular component
Evidence codes: IBA biological aspect of ancestor; IEA electronic annotation; ISO sequence orthology

Genes annotated directly (7):
- Naa10: part of, IEA; IBA; ISO
- Naa11: part of, IEA; IBA; ISO
- Naa12: part of, IEA; IBA
- Naa15: part of, IBA; IEA; ISO
- Naa16: part of, IBA; IEA; ISO
- Naa50 (N(alpha)-acetyltransferase 50, NatE catalytic subunit): part of, ISO
- Txnl4a (thioredoxin-like 4A): part of, IEA; IBA

GO term: NatA complex
A conserved complex that catalyzes the transfer of an acetyl group to an N-terminal Ser, Ala, Gly, or Thr residue of a protein acceptor molecule. In Saccharomyces the complex includes Nat1p and Ard1p, and may contain additional proteins.
Identifier: GO:0031415
Synonyms: N-terminal acetyltransferase A complex
Parent terms: is a N-terminal protein acetyltransferase complex
